# negative regulation of cardiac epithelial to mesenchymal transition

Organism: Macaca mulatta
Source: Gene Ontology annotations
Aspect: biological process
Evidence codes: IEA electronic annotation

Any process that stops or decreases the rate, frequency or extent of cardiac epithelial to mesenchymal transition, a transition where a cardiac epithelial cell loses apical/basolateral polarity, severs intercellular adhesive junctions, degrades basement membrane components and becomes a migratory mesenchymal cell.

Genes annotated directly (1):
- NOG (noggin): involved in, IEA

Further genes annotated to more specific terms (1):
- TGFB2 (transforming growth factor beta 2)

Identifier: GO:0062044
Parent terms: is a negative regulation of epithelial to mesenchymal transition; is a regulation of cardiac epithelial to mesenchymal transition
Regulates: negatively regulates cardiac epithelial to mesenchymal transition
Child terms with annotated genes: negative regulation of epithelial to mesenchymal transition involved in endocardial cushion formation (1)
